negative regulation of blood vessel endothelial cell migration
Gallus gallus, Gene Ontology annotations

Any process that stops, prevents, or reduces the frequency, rate or extent of the migration of the endothelial cells of blood vessels.

Identifier: GO:0043537
Synonyms: down regulation of blood vessel endothelial cell migration; down-regulation of blood vessel endothelial cell migration; downregulation of blood vessel endothelial cell migration
Parent terms: is a negative regulation of endothelial cell migration; is a regulation of blood vessel endothelial cell migration
Regulates: negatively regulates blood vessel endothelial cell migration
Child terms with annotated genes: negative regulation of cell migration involved in sprouting angiogenesis (11)
Aspect: biological process
Evidence codes: IEA electronic annotation

Genes annotated directly: involved in, IEA (8):
MEF2C RGCC THBS1 JUP ANGPT2 ATP2B4 ANGPT4 VASH1

Further genes annotated to more specific terms (10):
- A0A8V0YHD2
- CARD10 (caspase recruitment domain family member 10)
- DLL4 (delta like canonical Notch ligand 4)
- ITGB1BP1 (integrin subunit beta 1 binding protein 1)
- MEOX2 (mesenchyme homeobox 2)
- MMRN2 (multimerin 2)
- NOTCH1 (notch 1)
- PDCD10 (programmed cell death 10)
- SPRED1 (sprouty related EVH1 domain containing 1)
- TBXA2R (thromboxane A2 receptor)
